# MESP2 (mesoderm posterior bHLH transcription factor 2)

Organism: Homo sapiens
Source: ChEA3 tissue library, circulatory
Content: genes co-expressed with the factor in samples of this tissue

Co-expressed genes (300):
RPSAP70, CLEC11A, ALDH9A1, CBR1, MAGEE1, NAALADL1, ETHE1, CAVIN3, RRAGA, PCOLCE, MXRA8, UBL7, DCTD, SMIM10L2B, ATXN10, RNH1, ELOF1, ANXA5, TSPAN4, RARG, RTL8C, ANXA11, COL6A1, RP1-199J3.5, CAPN5,
COL6A2, SH3KBP1, PPDPF, VASN, RPSAP41, FUCA2, CMKLR2, CD248, TSKS, GPAA1, LRP3, COPZ2, MGAT1, SPATA9, CDNF, RNPEP, ECM1, ELOVL3, RP11-163O19.8, GMPPA, ATRAID, SIGMAR1, SIL1, CD81, EMP3,
NBL1, IGFBP6, ESPNL, AP2M1, ACOX2, C1orf53, GLYATL2, FEZ1, UBE2Z, LARP6, JAKMIP3, ADH5, MRGPRF, TM6SF2, OAZ1, RTL9, CCDC89, LOXL1, RP11-301M17.1, CIB1, DCTN3, CUTA, PCDHGC3, BACE1, MFF,
CARS2, RABAC1, CDIPT, CERCAM, ADCY3, EFEMP2, TPBG, S100A11, SLC35B2, CYP11A1, SNAPC2, TWIST2, LURAP1L, EMC7, VAX2, MARVELD1, PPIB, PLIN3, PDLIM2, IGFBP4, CREB3L1, COPS7A, LGALS3BP, PEX19, MXRA7,
DOK4, RNF185, ASB1, FKBP10, AVPI1, FAH, NT5C, SSR2, HGD, RCN3, INHA, RAB3IL1, HSPB6, GPC1, RP11-242D8.2, PTGES, YIPF1, RIN1, GATA4, CYGB, GUK1, ZNF444P1, TADA3, CD99L2, SOAT2,
ADPGK, TM9SF1, AKR7A2, SLC13A3, CHID1, RAP2CP1, BAIAP2L2, PNMA8B, C11orf24, DYNLL2, ERGIC1, SYDE1, PFN2, MACROH2A2, ITM2C, TNFRSF1A, MRPL18, ACTL8, VKORC1, SHMT2, PRDX4, CORO2B, SGCE, AGTRAP, SMIM20,
PIK3R2, NOX1, KAZALD1, ZNF287, PSG5, PRCD, SLC1A5, MMP17, ARL4D, VPS25, KDELR3, THY1, CHPF, EXT2, PKDCC, PIANP, RNF112, ANXA6, PRDM8, VDR, SCARF2, ARNT2, NT5C1B, TOR3A, SRXN1,
GCK, GSC, TSG101, ZDHHC7, ATP6V1B1, TGFBR3L, CD63, ESD, HHIPL2, PIP4P2, PJA1, MAMSTR, FNDC10, SNHG32, CAPZB, SRPRA, KRABD1, UBE2F, SH3BGRL3, APOM, TMED9, OAT, PCDHGA12, CDC42EP2, PINK1,
COL1A1, PHGDH, LLNLR-285B5.1, C3orf18, FKBP8, MYDGF, SNX17, HEBP1, PRKAG1, AC068279.3, SERPINH1, CACNG7, PI4K2A, ADAMTS2, NRBP1, C20orf141, LRPAP1, B3GNT9, SKIC8, TMEM9B, GYPE, PF4, FZD2, MAGED1, DEFB109D,
SERP2, HPD, DNPH1, GGT7, SDHDP6, SELENOM, BET1L, SEPTIN9, TIMP1, B3GAT3, GJC2, GGTLC4P, CIMAP1C, SCFD2, GARS1, GYS1, STRADB, DBH, AP2S1, CD99, EARS2, NDUFB7, NSMCE1, MPV17, NFIX,
RNF187, DTD1, MSRB2, LGALS1, TMEM230, ZNF541, RP11-673E1.3, CPA1, MPDU1, CCDC192, DRP2, CEMIP, SEC61A1, ATP6V0E1, RP11-168A11.4, RFTN1, RAB7B, MRPL43, PPP1R11, RP11-611L7.2, MEIS3P1, MAN1B1, MEIS3, PEX7, TMEM200B,
KCNIP3, MMP14, RING1, SNAI2, SECTM1, LGALS3, TBL2, GLI2, DAD1, COL1A2, RAB3A, RP11-29H23.5, DRAP1, GSDME, PMM1, VSIR, TCTN3, BIN3, ERP29, ARHGAP20, SLC39A7, SLC1A7, ITGBL1, SH2D4A, SLC1A1
